C3 glomerulopathy
Homo sapiens, DisGeNET, all sources

UMLS: C4087273
Class: Disease or Syndrome

Score 0.3 or more (9):
CFH, CFHR5, C3, CFHR1, CD46, CFB, CFHR2, CFI, DGKE

Score below 0.1, mostly text-mined (7):
CFP, C5AR1, CR1, KRT5, THBD, CFHR3, NLRP12
